Organism: Xenopus tropicalis
Source: Alliance of Genome Resources disease annotations
Evidence codes: IEA electronic annotation

Associated genes (1):
- pdss1 (decaprenyl diphosphate synthase subunit 1): implicated via orthology, IEA based on PDSS1 (Hsa)

Disease: primary coenzyme Q10 deficiency 2
A primary coenzyme Q10 deficiency that has material basis in an autosomal recessive mutation of the PDSS1 gene on chromosome 10p12.1.
Identifier: DOID:0070239
Synonyms: COQ10D2; deafness-encephaloneuropathy-obesity-valvulopathy syndrome; hearing loss-encephaloneuropathy-obesity-valvulopathy syndrome; PDSS1-RELATED CONDITION
Parent terms: is a coenzyme Q10 deficiency disease
